Organism: Gallus gallus
Source: miRDB v6.0
Method: targets predicted by MirTarget, scored from 50 to 100; a score above 80 is most likely real

Predicted targets, score 80 to 90 (2):
- NR4A2 (nuclear receptor subfamily 4 group A member 2)
- POU3F3 (POU class 3 homeobox 3)

Transcript models since retired from RefSeq, score 80 or more (1):
XM_015277928

microRNA: gga-miR-7475-5p
